Organism: Candida albicans SC5314
Source: Gene Ontology annotations
Aspect: cellular component
Evidence codes: IBA biological aspect of ancestor; IEA electronic annotation

Genes annotated directly (4):
- CAALFM_C702670WA (uncharacterized protein): part of, IBA
- CAALFM_CR09230CA (uncharacterized protein): part of, IBA
- PPG1 (putative serine/threonine-protein kinase): part of, IBA
- TPD3 (protein phosphatase 2A structural subunit): part of, IEA

GO term: FAR/SIP/STRIPAK complex
A conserved protein phosphatase type 2A complex which contains a protein phosphatase type 2A, a protein phosphatase regulatory subunit, a striatin, an FHA domain protein and other subunits (at least six proteins). In fission yeast this complex negatively regulate the septation initiation network at the spindle pole body.
Identifier: GO:0090443
Synonyms: SIN inhibitory phosphatase (SIP) complex; SIN inhibitory phosphatase complex; SIP complex; striatin interacting phosphatase and kinase complex
Parent terms: is a protein-containing complex
